Organism: Homo sapiens
Source: miEAA, NPInter precursor

microRNAs (1):
- hsa-mir-30c-1

microRNA set: DDOST
